Organism: Homo sapiens
Source: Gene Ontology annotations
Aspect: biological process
Evidence codes: IBA biological aspect of ancestor; IDA direct assay; IEA electronic annotation; IMP mutant phenotype; ISS sequence or structural similarity; NAS non-traceable author statement; TAS traceable author statement

Genes annotated directly (82):
- NOG (noggin): involved in, TAS PMID:10080184; IBA; IEA
- HOXA13 (homeobox A13): involved in, TAS PMID:9020844
- GDF3 (growth differentiation factor 3): involved in, IMP PMID:19864492
- ARSL (arylsulfatase L): involved in, TAS PMID:7720070
- PITX1 (paired like homeodomain 1): involved in, TAS PMID:9070926
- PTHLH (parathyroid hormone like hormone): acts upstream of or within, IDA PMID:9008714 | involved in, IBA
- PTH (parathyroid hormone): involved in, TAS PMID:10913913
- TRAPPC2 (trafficking protein particle complex subunit 2): involved in, IMP PMID:10431248
- UFD1 (ubiquitin recognition factor in ER associated degradation 1): involved in, TAS PMID:10024240
- MMP14 (matrix metallopeptidase 14): involved in, IBA; IEA
- COL19A1 (collagen type XIX alpha 1 chain): involved in, TAS PMID:9143499
- DLX5 (distal-less homeobox 5): involved in, TAS PMID:7907794
- LECT2 (leukocyte cell derived chemotaxin 2): involved in, TAS PMID:9545637
- IGF1 (insulin like growth factor 1): involved in, TAS PMID:10448861
- SOX9 (SRY-box transcription factor 9): involved in, IMP PMID:8640233
- PKDCC (protein kinase domain containing, cytoplasmic): involved in, IMP PMID:30478137; IBA; IEA
- INHA (inhibin subunit alpha): involved in, TAS PMID:10865214
- FGFR3 (fibroblast growth factor receptor 3): involved in, TAS PMID:8601314
- TBX3 (T-box transcription factor 3): involved in, IMP PMID:9207801
- COL2A1 (collagen type II alpha 1 chain): involved in, IMP PMID:1429602
- PRELP (proline and arginine rich end leucine rich repeat protein): involved in, TAS PMID:7592739
- ACAN (aggrecan): involved in, NAS PMID:1569188; IBA
- BMP7 (bone morphogenetic protein 7): involved in, TAS PMID:2357959; IEA
- EVC (EvC ciliary complex subunit 1): involved in, TAS PMID:10700184
- PTH1R (parathyroid hormone 1 receptor): involved in, TAS PMID:9745456
- CHRD (chordin): involved in, TAS PMID:9782094
- ADAMTS4 (ADAM metallopeptidase with thrombospondin type 1 motif 4): involved in, TAS PMID:10356395
- COL1A1 (collagen type I alpha 1 chain): acts upstream of or within, IMP PMID:8097422 | involved in, IMP PMID:14976317; IMP PMID:1874719
- BMP5 (bone morphogenetic protein 5): involved in, NAS PMID:2263636
- HOXD13 (homeobox D13): involved in, TAS PMID:8614804
- SPP2 (secreted phosphoprotein 2): involved in, TAS PMID:7814406
- ALX4 (ALX homeobox 4): involved in, NAS PMID:11106354
- NKX3-2 (NK3 homeobox 2): involved in, TAS PMID:9344671; IEA
- SHOX2 (SHOX homeobox 2): involved in, TAS PMID:9482898
- ETS2 (ETS proto-oncogene 2, transcription factor): involved in, TAS PMID:8596630
- BMP2 (bone morphogenetic protein 2): involved in, TAS PMID:2315314
- MEPE (matrix extracellular phosphoglycoprotein): involved in, TAS PMID:10945470
- TCOF1 (treacle ribosome biogenesis factor 1): involved in, TAS PMID:9096354
- TGFB1 (transforming growth factor beta 1): involved in, IEA
- DLL3 (delta like canonical Notch ligand 3): involved in, IMP PMID:10742114; IEA
- TRPS1 (transcriptional repressor GATA binding 1): involved in, IMP PMID:10615131; IEA
- TNFRSF11B (TNF receptor superfamily member 11b): involved in, TAS PMID:9108485
- CNMD (chondromodulin): involved in, TAS PMID:10103018
- PAX1 (paired box 1): involved in, TAS PMID:9671740; IBA
- COL1A2 (collagen type I alpha 2 chain): involved in, IMP PMID:17955022; IMP PMID:18375391; IMP PMID:8841196; IBA
- GUSBP1 (GUSB pseudogene 1): involved in, TAS PMID:7977382
- BGLAP (bone gamma-carboxyglutamate protein): involved in, TAS PMID:10865224
- EXTL1 (exostosin like glycosyltransferase 1): involved in, TAS PMID:9037597
- SH3PXD2B (SH3 and PX domains 2B): involved in, IMP PMID:20137777; IEA
- SHOX (SHOX homeobox): involved in, TAS PMID:9590292
- TEAD4 (TEA domain transcription factor 4): involved in, TAS PMID:8662936
- GDF10 (growth differentiation factor 10): involved in, TAS PMID:8670277; IEA
- COMP (cartilage oligomeric matrix protein): involved in, TAS PMID:7670472
- FBN1 (fibrillin 1): involved in, IMP PMID:8188302
- BMP8B (bone morphogenetic protein 8b): involved in, TAS PMID:1460021
- IHH (Indian hedgehog signaling molecule): involved in, IMP PMID:21537345
- RPS6KA3 (ribosomal protein S6 kinase A3): involved in, TAS PMID:8955270
- EN1 (engrailed homeobox 1): involved in, TAS PMID:8684466
- PHEX (phosphate regulating endopeptidase X-linked): involved in, TAS PMID:9070861
- FGFR1 (fibroblast growth factor receptor 1): involved in, TAS PMID:7874169
- TLL1 (tolloid like 1): involved in, TAS PMID:8661043
- COL9A2 (collagen type IX alpha 2 chain): involved in, TAS PMID:10364514
- ALPL (alkaline phosphatase, biomineralization associated): involved in, TAS PMID:9781036
- ANKH (ANKH inorganic pyrophosphate transport regulator): involved in, NAS PMID:10894769
- CHD7 (chromodomain helicase DNA binding protein 7): involved in, IMP PMID:16155193
- CDH11 (cadherin 11): involved in, TAS PMID:8163513
- BMP3 (bone morphogenetic protein 3): involved in, TAS PMID:3201241; IEA
- CMKLR1 (chemerin chemokine-like receptor 1): involved in, TAS PMID:9144535
- PAPSS1 (3'-phosphoadenosine 5'-phosphosulfate synthase 1): involved in, TAS PMID:9771708
- DLX6 (distal-less homeobox 6): involved in, TAS PMID:7907794
- PRDX1 (peroxiredoxin 1): involved in, TAS PMID:8089076
- CLEC3A (C-type lectin domain family 3 member A): involved in, TAS PMID:10524194
- BMP1 (bone morphogenetic protein 1): involved in, TAS PMID:3201241; NAS PMID:7798260
- AHSG (alpha 2-HS glycoprotein): involved in, NAS PMID:12153747
- GDF11 (growth differentiation factor 11): involved in, TAS PMID:10391213
- MATN3 (matrilin 3): involved in, TAS PMID:9350998; IEA
- ZIC3 (Zic family zinc finger 3): involved in, IEA
- BMP6 (bone morphogenetic protein 6): involved in, TAS PMID:8089189
- SFRP4 (secreted frizzled related protein 4): involved in, IEA
- COL10A1 (collagen type X alpha 1 chain): involved in, TAS PMID:8554571
- FRZB (frizzled related protein): involved in, TAS PMID:8824257; IEA
- COL11A2 (collagen type XI alpha 2 chain): involved in, IMP PMID:10677296; NAS PMID:7859284; NAS PMID:8838804

Genes annotated directly: involved in, IBA (12):
COL27A1, TFAP2A, HAPLN2, HAPLN3, MMP16, HAPLN1, HAPLN4, NCAN, VCAN, BCAN, COL18A1, BPNT2

Genes annotated directly: involved in, ISS (7):
- EIF2AK3 (eukaryotic translation initiation factor 2 alpha kinase 3)
- GLI2 (GLI family zinc finger 2)
- GPR161 (G protein-coupled receptor 161)
- HOXA11 (homeobox A11)
- NPR3 (natriuretic peptide receptor 3)
- TGFB2 (transforming growth factor beta 2)
- TGFBR1 (transforming growth factor beta receptor 1)

Further genes annotated to more specific terms (208):
SRD5A1, HOXD9, ATG9A, WNT7A, ALX1, NPR2, CYP26B1, HYAL1, RHOA, SULF1, HYAL2, RUNX2, HOXD4, HOXB4, TSKU, ATF2, RUNX1, NOTUM, GH1, DDRGK1, DCANP1, LAMA5, DSCAML1, HOXA1, RYR1,
HOXC9, MTHFD1L, PCSK5, KIAA1217, GDF5, ITGB8, NPPC, PLXNB1, HYAL3, AGRN, ATG9B, HOXA3, ZBTB16, FGF8, P3H1, NEUROG1, RANBP3L, CTNNB1, WNT7B, RAB23, WNT5A, NFATC2, PTPRC, FGF2, ADGRG6,
SRD5A2, EIF4A3, OSTN, PKD1, UCMA, RFLNB, SBDS, FBN2, ACTN3, TRPV4, GHRL, SLC10A7, EDNRA, GNAS, TBX1, DLX3, IL17F, COL28A1, GHR, OTOR, PHOSPHO1, MEGF8, P2RX5, COL13A1, LRRC17,
RB1, WNT11, HOXC4, GJA1, PITX2, GATA3, COL11A1, SLC26A2, MSX2, WNT1, WNT5B, OPTC, AKAP13, RBP4, PDGFRA, MAP2K6, TBX4, IRX5, WWOX, BMPR2, HOXB9, TGFBR2, SLC2A10, RUNX3, LHX1,
DLX1, FOXP1, SIX1, MBTPS2, MYOC, RPL13, MGP, SNX19, MAPK11, HOXC11, SOX6, OSR2, BMP4, SOX5, OGN, LUM, NIPBL, HOXA4, NFIA, PRKG1, TRIP11, PTGER4, COL3A1, CD44, MMP13,
HOXA9, STC1, HMGA2, WNT10B, ANXA2, TIMP1, CTDSPL2, HSD17B1, AMELX, ATP6AP1, FGFR2, SNORC, TMEM119, CCN4, BMPR1B, VKORC1, SPEF2, HOXD11, MEF2C, FUZ, LEPR, EBP, HAND2, EPYC, HHIP,
WNT9A, BMPR1A, RARG, HES5, DYM, FREM1, DAG1, TP53, RFLNA, SKI, HOXD3, GDF2, GPLD1, IFITM5, DLX2, CCN3, WNT2B, PLS3, CER1, COL5A1, TGFBI, DYNC2I1, DLX4, OSR1, SCX,
COL5A3, DEAF1, FGF4, CREB3L2, SOX11, ATP7A, FBLN5, LRP5, HOXA2, FOXC1, LTF, ANKRD11, CHI3L1, LEP, HOXB3, MAP3K7, SLC39A14, TIFAB, CCDC154, RAB33B, ADAMTS7, MTHFD1, TWIST1, PPIB, SULF2,
DDR2, ADAMTS12, XYLT1, MUSTN1, SEMA4D, INPPL1, NFIB, TGM2

GO term: skeletal system development
The process whose specific outcome is the progression of the skeleton over time, from its formation to the mature structure. The skeleton is the bony framework of the body in vertebrates (endoskeleton) or the hard outer envelope of insects (exoskeleton or dermoskeleton).
Identifier: GO:0001501
Synonyms: skeletal development
Parent terms: is a system development; is a animal gross anatomical part developmental process
Child terms with annotated genes: skeletal system morphogenesis (104); embryonic skeletal system development (63); cartilage development (90); bone development (110)
